# lissencephaly 3

Organism: Xenopus tropicalis
Source: Alliance of Genome Resources disease annotations
Evidence codes: IEA electronic annotation

A lissencephaly characterized by brain malformations, microcephaly, developmental delay and epilepsy that has material basis in heterozygous mutation in the TUBA1A gene on chromosome 12q13.12.

Associated genes (10):
- tuba1al (tubulin alpha 1a like): implicated via orthology, IEA based on TUB1 (Sce)
- tuba1b (tubulin alpha 1b): implicated via orthology, IEA based on TUB1 (Sce)
- tuba1cl (tubulin alpha 1c like gene 1): implicated via orthology, IEA based on TUB1 (Sce), TUBA1A (Hsa)
- tuba8 (tubulin alpha 8): implicated via orthology, IEA based on TUB1 (Sce)
- LOC100497157 (tubulin alpha-1A chain): implicated via orthology, IEA based on TUB1 (Sce), TUBA1A (Hsa)
- tuba1l (tubulin alpha 1 like): implicated via orthology, IEA based on TUB1 (Sce)
- tuba5 (tubulin alpha 5): implicated via orthology, IEA based on TUB1 (Sce)
- tuba1c (tubulin alpha 1c): implicated via orthology, IEA based on TUB1 (Sce)
- tuba4a (tubulin alpha 4a): implicated via orthology, IEA based on TUB1 (Sce)
- tuba1cl.3 (tubulin alpha 1c like, gene 3): implicated via orthology, IEA based on TUB1 (Sce), TUBA1A (Hsa)

Identifier: DOID:0112232
Synonyms: LIS3; LISSENCEPHALY DUE TO TUBA1A MUTATION; LISSENCEPHALY TYPE 3; TUBA1A-ASSOCIATED TUBULINOPATHY; TUBA1A-RELATED CONDITION; TUBULINOPATHY-ASSOCIATED DYSGYRIA
Parent terms: is a lissencephaly; is a autosomal dominant disease; is a intellectual disability; is a microcephaly
